positive regulation of signal transduction by receptor internalization
Drosophila melanogaster, Gene Ontology annotations

Any process in which the internalization of a signaling receptor activates or increases the frequency, rate or extent of signal transduction. Receptor internalization can enhance signaling by concentrating signaling molecules in one location, or by moving a ligand-activated receptor to the location of downstream signaling proteins. Endosomes for example can serve as important intracellular signaling platforms.

Identifier: GO:0038010
Synonyms: positive regulation of signaling pathway by receptor endocytosis
Parent terms: is a positive regulation of signal transduction; is a regulation of signal transduction by receptor internalization
Aspect: biological process
Evidence codes: IMP mutant phenotype

Genes annotated directly (1):
- AP-2alpha (Adaptor Protein complex 2, alpha subunit): involved in, IMP PMID:32917740
